Gene set: PMC7103888 F2
Species: Homo sapiens
Database: Enrichr library PFOCR Pathways 2023
Study: PMC7103888
Set type: genes read from a pathway figure of a published paper
Resource: https://pfocr.wikipathways.org/

Genes (21):
- CYLD (CYLD lysine 63 deubiquitinase)
- DCX (doublecortin)
- MYD88 (MYD88 innate immune signal transduction adaptor)
- ROBO1 (roundabout guidance receptor 1)
- STAT1 (signal transducer and activator of transcription 1)
- TRAF6 (TNF receptor associated factor 6)
- UCHL1 (ubiquitin C-terminal hydrolase L1)
- USP12 (ubiquitin specific peptidase 12)
- USP13 (ubiquitin specific peptidase 13)
- USP14 (ubiquitin specific peptidase 14)
- USP18 (ubiquitin specific peptidase 18)
- USP22 (ubiquitin specific peptidase 22)
- USP33 (ubiquitin specific peptidase 33)
- USP36 (ubiquitin specific peptidase 36)
- USP39 (ubiquitin specific peptidase 39)
- USP4 (ubiquitin specific peptidase 4)
- USP46 (ubiquitin specific peptidase 46)
- USP48 (ubiquitin specific peptidase 48)
- USP7 (ubiquitin specific peptidase 7)
- USP8 (ubiquitin specific peptidase 8)
- USP9X (ubiquitin specific peptidase 9 X-linked)
